Organism: Drosophila melanogaster
Source: GTRD 18.06
Method: at least one ChIP-seq meta-cluster of the factor in the promoter, -1000 to +100 bp from the transcription start site

Bound genes (695):
AANATL7, aay, Ac78C, Acn, Acsf2, Act5C, Adck1, Adh, Adhr, Adk2, Aef1, Alg3, Alh, alien, alphaCOP, amon, AMPdeam, APP-BP1, apt, Aptx, Art3, aru, ASPP, asRNA:CR43257, asRNA:CR44065,
asRNA:CR44512, asRNA:CR45908, asRNA:CR45928, asRNA:CR45999, Atat, Atf3, Atg17, Atpalpha, ball, barc, bark, bbx, BCAS2, bcd, Bdp1, ben, betaTub56D, bgcn, bigmax, blw, Boot, bowl, brat, Brf, brwl,
Bulli, bves, CAH3, CAP, CBP, CCHa1-R, CCT8, CenG1A, CG10068, CG10098, CG10147, CG10165, CG10413, CG10555, CG10600, CG10602, CG10628, CG10747, CG10802, CG10804, CG10947, CG1105, CG11151, CG11247, CG11309,
CG11779, CG11857, CG12194, CG12299, CG12316, CG12643, CG1275, CG12935, CG13016, CG13018, CG13390, CG13501, CG13531, CG1354, CG13631, CG13896, CG13919, CG13921, CG13933, CG14100, CG14352, CG14434, CG14610, CG14762, CG14965,
CG14968, CG15111, CG15118, CG15120, CG15390, CG15747, CG1607, CG1635, CG1677, CG17129, CG17260, CG17271, CG17294, CG17646, CG1774, CG17778, CG1785, CG17896, CG1792, CG17982, CG1812, CG18128, CG18549, CG18622, CG18661,
CG18809, CG1888, CG1943, CG1965, CG2004, CG2059, CG2608, CG2656, CG2816, CG2930, CG2993, CG30010, CG3009, CG30349, CG3085, CG3104, CG31145, CG31174, CG31431, CG3165, CG31789, CG31808, CG31957, CG32022, CG32075,
CG32115, CG32176, CG3253, CG32767, CG32982, CG33116, CG33169, CG33170, CG33229, CG3358, CG33792, CG33932, CG34126, CG3437, CG3552, CG3587, CG3609, CG3638, CG3698, CG3857, CG3902, CG3919, CG4049, CG42260, CG42353,
CG42360, CG42361, CG42379, CG42380, CG42381, CG42671, CG4294, CG4297, CG43293, CG43295, CG43658, CG43736, CG4440, CG4497, CG45064, CG45065, CG45101, CG4586, CG4707, CG4829, CG4860, CG4887, CG5098, CG5131, CG5254,
CG5515, CG5611, CG5757, CG5916, CG5953, CG6225, CG6511, CG6565, CG6928, CG6966, CG7029, CG7099, CG7183, CG7379, CG7386, CG7627, CG7632, CG7639, CG7656, CG7668, CG7694, CG7737, CG7744, CG7841, CG7943,
CG7988, CG8034, CG8036, CG8079, CG8132, CG8188, CG8306, CG8320, CG8353, CG8360, CG8372, CG8389, CG8892, CG9004, CG9147, CG9338, CG9399, CG9471, CG9641, CG9743, CG9921, Charon, chb, Chchd2, CHES-1-like,
chif, CHMP2B, chn, Chro, cindr, CkIalpha, cm, CngA, cnn, conv, Coq4, COX5A, COX6B, cpo, CR15345, CR42875, crp, Csl4, csw, cu, Cyp6u1, D19A, D19B, Daxx, deltaCOP,
Dic1, didum, Dlc90F, dnc, Dp, dpa, Dph1, Dph4, Dpit47, dpr14, dsd, Dsp1, DUBAI, dup, Dus2, Dus3, Dys, E(bx), E23, ed, eEF1alpha1, eEF1gamma, eEF5, eIF1, eIF2Bbeta,
eIF3c, eIF6, Eip75B, elav, elm, Elp5, Elp6, EMC6, Ent2, FBgn0026370, FBgn0028336, FBgn0036999, FBgn0037010, FBgn0037636, FBgn0086031, FBgn0259700, FBgn0259704, FBgn0259705, FBgn0260441, Fbw5, Fbxl4, Fem-1, Fer1HCH, Fer2LCH, Fhos,
Fib, Fkbp14, fliI, fok, for, fray, frc, Fsn, Fur1, fws, Gapdh2, Gbs-70E, GCS2beta, Gdap2, gish, glo, Gmppa, goe, Golgin97, Gprk2, gro, Gs2, GstE13, Hacl, hdm,
Hem, Hexo2, His2Av, HmgZ, Hmt4-20, Hmu, Hpf1, hpo, Hr96, Hrd3, Hsp27, Hsp83, htk, Ide, IleRS, Ing5, Ino80, InR, IntS6, IntS9, Inx7, Ip6k, Irbp18, jar, jigr1,
Jwa, Kah, Kank, Karybeta3, l(1)G0320, l(2)gd1, l(3)05822, l(3)L1231, l(3)psg2, lace, Lamtor3, larp, lilli, Liprin-beta, Lk6, Lmpt, lncRNA:CR31044, lncRNA:CR31840, lncRNA:CR33218, lncRNA:CR42794, lncRNA:CR42862, lncRNA:CR43130, lncRNA:CR43144, lncRNA:CR43704, lncRNA:CR44092,
lncRNA:CR44149, lncRNA:CR44222, lncRNA:CR44619, lncRNA:CR44723, lncRNA:CR44810, lncRNA:CR44867, lncRNA:CR44895, lncRNA:CR44966, lncRNA:CR45168, lncRNA:CR45643, lncRNA:CR45650, lncRNA:CR45668, Lon, Mad, magu, mars, mask, mbc, Mec2, MED15, MED27, MED30, Mer, Mfe2, MFS10,
Mic26-27, MICU3, mir-4981, mir-9378, Mkk4, mlt, Mnat9, Mon1, moody, mrj, MRP, mRpL23, mRpL4, mRpL41, mRpS10, mRpS2, mRpS23, mrt, msn, Msp300, mtd, mthl14, Mtl, mts, mtSSB,
Mur2B, muskelin, Mybbp1A, MYPT-75D, Nacalpha, NaCP60E, nanos, NC2alpha, ND-ASHI, ND-MWFE, nebu, Nelf-E, ninaG, NK7.1, Ns2, NTPase, Nuak, Nubp2, Nup160, Nup37, Nup98-96, nxf4, Oatp30B, Obp99b, org-1,
P58IPK, Pal1, PAN3, papi, PAPLA1, par-6, pbl, Pde6, Pdrg1, Pex11ab, Pex14, Pex16, Pfdn6, Pgm1, ph-p, phr6-4, Phs, Phyhd1, Pi3K21B, pico, PIG-A, PIG-F, PIG-M, Pih1D1, pkaap,
PNPase, PolD2, Polr2F, Polr2H, Pop2, POSH, ppk29, prage, pre-mod(mdg4)-AB, pre-mod(mdg4)-AD, pre-mod(mdg4)-AE, pre-mod(mdg4)-C, pre-mod(mdg4)-E, pre-mod(mdg4)-U, pre-mod(mdg4)-V, pre-mod(mdg4)-W, pre-mod(mdg4)-X, pre-mod(mdg4)-Y, psq, Ptpmeg2, PTPMT1, px, Pyroxd1, pyx, Rab3GAP1,
RabGGTa, Rack1, RapGAP1, RasGAP1, Rbsn-5, rdgC, Rdh1, rdx, Reg-5, Regnase-1, Reph, Reps, REPTOR, Rev1, Rgl, RhoBTB, RhoGAP19D, RhoGAP71E, Ripalpha, Rlip, RluA-1, Rme-8, Rnp4F, RpL11, RpL13A,
RpL14, RpL17, RpL22, RpL23, RpL23A, RpL24, RpL26, RpL28, RpL30, RpL32, RpL34b, RpL36, RpL37-1, RpL4, RpL41, RpL7, RpL8, Rpp20, RpS10b, RpS15Aa, RpS16, RpS20, RpS21, RpS27, RpS28b,
RpS29, RpS4, RpS5a, Rsbp15, Rtel1, Rtnl1, rumi, Sar1, Sarm, sdk, sds22, sea, Sec61alpha, Seipin, senju, SerRS, Sesn, Setd3, sff, sgg, sgll, Shc, sick, Sk2, SkpA,
SLIRP2, sloth1, sloth2, sls, slv, Smg5, snoRNA:229, snoRNA:Me28S-A2113, snoRNA:Me28S-A774a, snoRNA:Me28S-A774b, snoRNA:Me28S-A982a, snoRNA:Me28S-G2173, snoRNA:Me28S-G3255a, snoRNA:Me28S-U2134a, snoRNA:Me28S-U2134b, snoRNA:Or-aca5, snoRNA:Or-CD11a, snoRNA:Or-CD11b, snoRNA:Or-CD11c, snoRNA:Psi18S-1275, snoRNA:Psi18S-1295, snoRNA:Psi28S-1175a, snoRNA:Psi28S-1232, snoRNA:Psi28S-2444, snoRNA:Psi28S-2562,
snoRNA:Psi28S-2949, snoRNA:Psi28S-3327a, snoRNA:U49:66Da, snoRNA:U49:66Db, Sox14, sp3, Spase22-23, Spec2, spidey, spri, Sptz, Src64B, Sry-delta, Ssl1, SsRbeta, sti, Stt3A, stwl, sty, Su(z)12, sut1, SuUR, swa, Syx4, tamo,
tank, Tcs5, TfIIA-S, Tina-1, Tmem18, Tob, Toll-7, Top1, TppII, tral, TRAM, Trmt6, tRNA:Gln-TTG-2-1, tRNA:Tyr-GTA-1-7, tRNA:Tyr-GTA-1-8, Trp1, Try29F, Tsp3A, Tsp42Eg, Tsp42El, Ttc19, tty, Tusp, tzn, Ubc6,
Ufc1, Ufsp1, Ugalt, Uhg4, unc-5, Unr, Usp12-46, Vha100-2, Vha16-5, Vps33B, Vps36, Vps50, wrd, Xe7, yin, Ykt6, yps, Z600, zf30C, Zfrp8

Factor: CG9609 (uncharacterized protein)
